Organism: Homo sapiens
Source: miEAA, miRWalk GO mature

microRNAs (55):
hsa-miR-197-3p, hsa-miR-320a-3p, hsa-miR-196a-5p, hsa-miR-103a-3p, hsa-miR-330-3p, hsa-miR-148b-3p, hsa-miR-1180-3p, hsa-miR-92a-3p, hsa-miR-20a-5p, hsa-miR-21-5p, hsa-miR-16-5p, hsa-miR-193b-3p, hsa-miR-935, hsa-miR-335-5p, hsa-miR-484, hsa-miR-708-5p, hsa-let-7b-5p, hsa-miR-26b-5p, hsa-miR-320b, hsa-miR-146a-5p, hsa-miR-15b-5p, hsa-miR-92a-1-5p, hsa-miR-155-5p, hsa-miR-423-3p, hsa-miR-296-3p,
hsa-miR-186-5p, hsa-miR-191-3p, hsa-miR-346, hsa-miR-200c-3p, hsa-miR-342-3p, hsa-miR-324-5p, hsa-miR-194-5p, hsa-let-7a-5p, hsa-miR-1229-3p, hsa-miR-196b-5p, hsa-miR-185-5p, hsa-miR-1-3p, hsa-miR-222-3p, hsa-miR-505-3p, hsa-miR-124-3p, hsa-miR-375-3p, hsa-miR-877-5p, hsa-miR-27a-3p, hsa-miR-17-5p, hsa-miR-7-5p, hsa-miR-320c, hsa-miR-107, hsa-miR-25-3p, hsa-miR-324-3p, hsa-miR-615-3p,
hsa-miR-18a-3p, hsa-miR-374b-5p, hsa-miR-331-3p, hsa-miR-423-5p, hsa-miR-19b-1-5p

microRNA set: GO0044297 cell body
